GO term: fumarate transmembrane transporter activity
Species: Rattus norvegicus
Database: Gene Ontology annotations
Description: Enables the transfer of fumarate from one side of a membrane to the other. Fumarate is a key intermediate in metabolism and is formed in the TCA cycle from succinate and converted into malate.
Identifier: GO:0015138
Parent terms: is a C4-dicarboxylate transmembrane transporter activity
Aspect: molecular function
Evidence codes: IBA biological aspect of ancestor; IDA direct assay; IEA electronic annotation; ISO sequence orthology

Genes annotated directly (1):
- Slc13a2 (solute carrier family 13 member 2): enables, IDA PMID:9691021; IBA; IEA; ISO
